Organism: Homo sapiens
Source: Harmonizome dataset DisGeNET Gene-Disease Associations
Set type: disease
Association: gene-disease associations curated from genetic association studies
Measurement: genetic association by data aggregation from genome-wide association and other genetic association studies

Genes (11):
KRT19, CTRC, ABCC2, SCARB2, ACR, VCAM1, SLC17A5, PRSS1, SPINK1, CFTR, GBA1

Gene set: Obstruction Of Biliary Tree
Link: https://www.disgenet.org/browser/0/1/0/C0400979
